Organism: Homo sapiens
Source: GenCC gene-disease validity submissions

Genes (1):
- PRSS12 (serine protease 12): limited (unknown, Labcorp Genetics (formerly Invitae)) PMID:12459588 PMID:22090715; definitive (autosomal recessive, G2P) PMID:12459588; moderate (autosomal recessive, PanelApp Australia) PMID:12459588 PMID:22090715

Disease: intellectual developmental disorder, autosomal recessive 1
Identifier: MONDO:0009580
